Set: t68-liver_consensus
Species: Rattus norvegicus (genes given as human orthologs)
Database: Harmonizome dataset MoTrPAC Rat Endurance Exercise Training
Set type: tissue sample
Association: gene-tissue sample association by differential expression of gene across tissue samples
Measurement: gene expression by RNA-seq

High expression (239):
CCND1 APOA1 CYP4A11 UGT2A3 FKBP4 AK4 ACOX3 PGPEP1 EPHA3 PKDCC CD276 ACSF2 REEP5 AHSA1 HSP90AB1 SLC6A8 GCKR LDHA HMOX1 SYNPO DPP7 FDPS SPTSSA CROT EGLN3
FABP1 CYP51A1 SLC16A10 CD63 KIF21A PPARGC1B HSPH1 ARHGEF3 C4B HABP2 REEP6 CRYAB NKX1-2 RHOBTB1 LOXL4 SLC6A2 CYP17A1 LSS GLYAT WFDC2 MCM6 MKI67 LONRF3 ERG28 TM7SF2
KCNA1 LILRB3 INHBC SLC12A3 BST2 HSPB1 SLC27A5 PSMA6 STIP1 CCDC126 MTHFD1 ALDH1L2 RHBG SLC43A3 IKBKE BHLHA15 PRKAB1 ABHD2 DOT1L PCSK6 NDST1 UBAP2 TM4SF4 ANKRD40 FADS1
ENTPD5 NR1I4 TBC1D23 G6PD NFYB ENPP5 AMACR KCNK5 IGF1 CD302 TSTD1 INSC AGT CYP27A1 FDFT1 PDLIM2 UGP2 NATD1 SESN2 AQP9 CCNG2 ENPP3 SDC1 ADAM19 EXPH5
SPATA2L CPS1 R3HDM1 CHID1 ATP1A1 ENPEP ABCC8 PARP9 SUSD6 BTD LCP1 SPSB4 MT1M DDI2 MSMO1 IL17RB HAL HSPA8 FN1 ALDH1B1 C4A DIO1 ELOVL5 EHHADH IL17RD
SERPINA6 RABEP1 ID2 SPP2 VASN PRRG4 CYB5R3 CDH13 RAD54L2 MAP4K2 LTC4S STARD4 SLC34A2 TEPSIN APMAP NNMT POR TTR XBP1 BTG2 CCL5 SELENOP ARL5B CYP2A6 MIDEAS
LPAR3 HK3 EIF4EBP3 GPR158 LYZL1 SLC8B1 ABHD13 NFIL3 CCDC146 GCLM H6PD NUDT8 ANGPTL3 HSPB8 ZSWIM8 CPA3 DHCR7 GCK SLC25A33 GFRA3 TMEM37 PDLIM1 NRG4 RAPGEF4 SLC1A6
NREP RNF144B ETS2 TNFSF10 ASAH2 SCPEP1 DSP SH2B2 GRIA3 HSD17B7 FBXO31 RARRES1 CHD3 HIRIP3 SLC6A13 LRTM2 AADAC P4HA2 FAS KCNN2 STS PDK2 ALDH1L1 MCF2L SLC26A2
GPNMB NFE2 CYP7B1 ITGA5 DTX3L BLVRB SMIM12 SLC20A1 ELOVL2 GOLIM4 SQLE APOC2 ABCG8 USP2 VXN EFCAB6 BCAP31 RARRES2 MVK PTGR1 SOCS2 KCNB1 MAL2 RXRA FNDC5
TPST1 CLTB MAPK4 IDI1 CXCL9 PEA15 SLC2A1 CREM MT2A ATOH8 KIFC3 PRPF18 OAT FOXA3
